# Arid3b (AT-rich interaction domain 3B)

Organism: Mus musculus
Source: DoRothEA, low-confidence levels D and E
Confidence scale: A (highest, curated) to E (lowest, predicted from motifs or co-expression)

Confidence E, positive mode of regulation (809):
1700102P08Rik 2310022B05Rik 5730480H06Rik Abca13 Abca7 Abcc9 Abcf3 Abhd16a Acaa1a Acaa1b Acap1 Acin1 Actb Actl7a Actr10 Actr3b Adcy6 Adgrd1 Adgrf5 Aen Afap1l2 Afdn Aftph Akt2 Alms1
Ankle1 Ankmy1 Ankrd13d Ankrd52 Ankzf1 Ano4 Ap1g2 Api5 Apoh Arfip2 Arhgap12 Arhgap27 Arhgap45 Arhgef1 Arhgef16 Arid3a Arpp21 Arrdc1 Asb3 Atf6b Atf7ip2 Atg16l1 Atg16l2 Atg4b Atg4d
Atg7 Atosb Atp11b Atp12a Atp13a1 Atp2a3 Atp5mf Atp6v0a1 Atp6v1e1 Atxn10 Atxn2l Atxn7 AU040320 B3glct Bak1 Batf2 Baz2a BC061212 BC080695 Bcas3 Bcl2l1 Bhlhe22 Bltp1 Bok Brd9
Brf1 Brip1 Brwd1 Bst1 Btbd10 Bzw2 C130073F10Rik C2cd2l C87414 C87499 C87977 Ca1 Cabyr Capn11 Capn15 Capn9 Capza2 Catspere1 Catsperh Ccdc116 Ccdc120 Ccdc172 Ccdc66 Ccdc80 Ccdc88b
Ccdc88c Ccnb1ip1 Ccnl2 Ccr9 Cdadc1 Cdca7l Cdk11b Cdk19 Celsr3 Cenpc1 Cep164 Cep170 Cep250 Chchd3 Chd1 Chi3l1 Chmp7 Clec7a Clint1 Clk2 Clk3 Cln8 Cmtr2 Cnnm1 Cnnm4
Cnot11 Cntn1 Cntn2 Cntn3 Cntrl Cops4 Cops5 Cpa5 Cramp1 Creb5 Crtc2 Csn1s1 Cst8 Ctc1 Ctss Cul9 Cxxc1 Cybb Cyld Cyp2d10 Cyp2d11 Cyp2d12 Cyp2d22 Cyp2d26 Cyp2d34
Cyp2d40 Cyp2d9 Cyth1 Cyth2 Daglb Dcaf15 Dcst2 Dctn6 Ddt Ddx6 Def6 Defb43 Dennd1c Dennd5b Dgka Dgkd Dgkq Dhrs1 Dhx32 Diaph1 Diaph3 Dido1 Dlgap3 Dnah8 Dnm2
Dnmt3a Dock2 Dot1l Dph1 Dpp8 Dtna Dtx2 Eda Efcab5 Elac2 Elf4 Elp4 Emc2 Entpd6 Entpd8 Epha1 Epha10 Eps15l1 Ercc4 Erich6 Esd Etl4 Evi2a Exd1 Ezh2
Faah Fah Fam107b Fam110a Fam131a Fam149a Fam149b Fam193b Fam219a Fam229a Fam240a Fancc Fancm Fat1 Fbrs Fbrsl1 Fbxo38 Fbxo46 Fcho2 Fchsd1 Fez1 Fgl1 Fhip2b Fitm2 Focad
Frmd4a Fzr1 Gabra1 Gabrb3 Gak Gars1 Gba2 Gcsam Gfm1 Gga1 Gga2 Gga3 Gigyf1 Gli2 Gls Gmip Gpat4 Gpr108 Gps2 Gria1 Grid2ip Grik1 Gripap1 Grk2 Gsdme
Gtf3c2 Gtpbp1 Gtpbp2 Gtpbp3 Gyg1 H2-Eb2 H2-Q5 H2-T13 Hcn3 Hdac10 Hdac3 Hdac6 Heatr5a Hectd3 Hes2 Hexb Hfe Hgs Hic2 Hip1r Hmgcs2 Homer3 Hook2 Hsd17b12 Hsh2d
Htatsf1 Hyal1 Hyi Hypk I830077J02Rik Iapp Idua Ifi208 Ifi213 Ifi214 Ifnlr1 Ift20 Ikzf3 Il21 Il2rg Ing5 Inppl1 Irgq Irx4 Isg20 Ist1 Itgb7 Izumo1 Jarid2 Katnal1
Kdm1a Kdm2a Kdm4b Kdm5c Khnyn Kif21b Kifbp Kifc2 Klb Klf14 Klf7 Klhl2 Klhl41 Kmt2a Kmt2b Kmt5c Large1 Lat Lca5l Ldb1 Ldlrad4 Lemd2 Leng8 Lgals8 Lipi
Llgl2 Lman2l Lmbr1l Lonrf1 Lpar2 Lpin3 Lrch4 Lrrc56 LTO1 Lvrn Lyg2 Lypla2 Lyzl1 Macf1 Madd Maea Mafk Map3k2 Map3k9 Map4k2 Mapk13 Mapk8ip3 Mapkap1 Mapre2 Mark2
Mark3 Mast3 Matcap2 Mau2 Mbnl1 Mcm7 Mctp1 Mecp2 Med15 Meiob Men1 Mfsd8 Mical1 Miga2 Mink1 Miox Misp3 Mknk1 Mllt10 Mn1 Mnmip1 Mnt Mogs Mpig6b Mpp2
Mrfap1 Mrnip Mro Mroh1 Mrps28 Msh5 Mst1r Mstn Mtcl1 Mtg1 Mtmr14 Mttp Mug1 Mug2 Mvd Myh8 Myo15a Myo18a Myo3b Myo9b Myoc Naaladl2 Nadsyn1 Nans Nbeal2
Ncapg2 Ncbp3 Ncoa1 Ndufa5 Nek8 Nfatc2ip Ngly1 Nhlrc1 Nipal1 Nktr Nmd3 Nop56 Npat Npc1l1 Nptn Npvf Nr5a2 Nsd2 Nup188 Ogdh Ogn Ola1 Oog1 Oog2 Oog3
Oog4 Or10a3 Or10a3b Or10a3m Or10a3n Or10a48 Or10a49 Or1d2 Or2t44 Or4b1 Or4b12 Or4b13 Or4b1b Or4b1c Or4b1d Or4d11 Or51q1 Or51q1c Or56a4 Or56a5 Or5h17 Or5h18 Or5h19 Or5h22 Or5h23
Or5h25 Or5h26 Or5v1 Or5v1b Or6k2 Or6y1 Or7c70 Or8h10 Or8h7 Or8h8 Or8h9 Or8k16 Or8k17 Or8k18 Or8k20 Or8k21 Or8s16 Osbpl1a Osbpl2 Osbpl9 Pabir1 Pabpc5 Paip1 Pak4 Papss1
Park7 Pask Patj Pax5 Pcdha12 Pcdhgb5 Pcf11 Pcgf3 Pcm1 Pcmt1 Pcnx4 Pcyt1b Pdhb Pdzrn4 Pfdn1 Pfdn4 Pfkfb4 Pgap6 Pgpep1 Pheta1 Phf1 Phf12 Phf20l1 Phf8 Phip
Phka2 Phrf1 Piga Pik3cd Pip4p1 Pitpnm1 Plac8 Plag1 Plcb3 Plekha5 Plekhj1 Pls3 Plxna3 Pnn Pofut2 Pogz Pola2 Pold4 Pot1a Pot1b Pou5f1 Ppfibp1 Ppfibp2 Ppig Ppil2
Ppp1r13b Ppp1r13l Ppp1r8 Ppp2r2d Ppp2r3a Ppp2r5c Ppp4r3b Ppp6r1 Ppp6r3 Pramel1 Pramel11 Pramel12 Pramel13 Pramel14 Pramel15 Pramel16 Pramel17 Pramel39-ps Pramel4 Pramel48 Pramel5 Pramel52-ps Pramel55 Pramel6 Pramel7
Prdm1 Prelid3a Prickle3 Prkacb Prkd2 Prr14 Prr23a1 Prr23a2 Prr23a3 Prr23a4 Prr5l Psd4 Ptcd1 Ptpn3 Pwp1 Pwwp2a Pxn Qpctl Qprt Rab30 Rab4b Rad9a Raet1d Raet1e Raf1
Ralgds Ranbp17 Ranbp9 Rap1gap2 Rapgef1 Rasa2 Rbfox1 Rbfox2 Rbm33 Rce1 Rdh13 Rec8 Reep4 Rerg Retreg3 Rexo1 Rfpl4 Rfx1 Rfx3 Rgs12 Rhbdf2 Rhof Rhox13 Rims1 Rmc1
Rnf139 Rnf166 Rnf17 Rnf183 Rnf212b Rnf220 Rnf44 Rpl22 Rpp25 Rps6ka1 Rps6kb2 Rragb Rrh Rrn3 Rrp36 Rs1 Rsl24d1 Rsph4a Rubcn Safb Samd10 Sart3 Sbds Sbf2 Scaf4
Scoc Sdhd Sec11c Sec61a2 Sele Sema4d Sema4g Septin7 Setd5 Setdb2 Sfi1 Sfxn3 Sgf29 Sgsm2 Siglecg Sin3a Sin3b Sipa1l1 Sir2l1 Sirt7 Skp1 Sla2 Slc11a2 Slc12a6 Slc1a6
Slc22a21 Slc22a5 Slc25a37 Slc26a6 Slc29a2 Slc37a1 Slc45a4 Slc4a8 Slco1b2 Slf2 Slfn8 Slfn9 Smarcad1 Smarcd1 Smc1b Smim14 Smpd2 Snrpb2 Snx15 Snx2 Spag9 Spata3 Spatc1l Spcs2 Spg11
Src Srfbp1 Srrm2 Ssh3 Sspn Stat5b Stk25 Strn4 Stx3 Stxbp2 Stxbp5 Sucla2 Supt5 Svil Sympk Syne1 Syne2 Sytl1 Sytl4 Syvn1 Taar1 Tafa2 Tanc2 Tango2 Taok3
Tapt1 Tas2r137 Tbc1d20 Tbrg1 Tcf3 Tent4a Tepsin Tesk2 Tfap2d Tfdp2 Tfec Tg Thbs2 Thnsl1 Tle3 Tmem134 Tmem163 Tmem179 Tmem181a Tmem184a Tmem221 Tmem232 Tmem236 Tmem26 Tmem41b
Tmem63a Tmem63b Tnfrsf25 Tnk2 Tnrc6a Tor2a Tpd52 Tph2 Tpk1 Tprn Trabd Traf3ip3 Traf4 Trim11 Trim3 Trim41 Trim6 Trim72 Trim75 Trip4 Trmu Trpc4ap Trrap Tsen54 Tshb
Ttc1 Ttc13 Ttll10 Ttll4 Tubgcp6 Tuft1 Tut4 Tyk2 U2af1 Ubap1l Ube2v2 Ubr2 Ulk3 Unc119b Upf1 Upf2 Urgcp Usp3 Usp33 Usp40 Usp47 Usp53 Utp14a Utp14b Vapa
Vill Vps37b Vps53 Vwa3a Wdr27 Wdr37 Wdr5 Wrap73 Xpot Yipf4 Zbtb17 Zbtb40 Zbtb43 Zbtb48 Zbtb5 Zc4h2 Zdhhc15 Zdhhc18 Zdhhc23 Zfand2b Zfc3h1 Zfp276 Zfp282 Zfp296 Zfp316
Zfp385a Zfp541 Zfp687 Zfp78 Zfyve27 Zfyve28 Zgpat Zswim8 Zzef1
